Set: TG(20:3(5Z,8Z,11Z)/20:4(8Z,11Z,14Z,17Z)/22:6(4Z,7Z,10Z,13Z,16Z,19Z))
Species: Homo sapiens
Database: Harmonizome dataset HMDB Metabolites of Enzymes
Link: http://www.hmdb.ca/metabolites/HMDB51335
Set type: metabolite
Association: protein-metabolite associations by manual literature curation
Measurement: association by literature curation

Genes (34):
CEL CD36 PNPLA4 CETP SLC27A1 APOE APOA1 LIPC MOGAT3 MOGAT1 APOB LPL CPT2 CES1 P4HB LIPE APOA5 CPT1A MGLL PLB1 LIPA DGAT2 PNLIPRP2 APOC3 MTTP
PNLIP LIPG CPT1B PNLIPRP1 MOGAT2 APOA4 DGAT1 LIPF PNPLA3
